# GOBP_REGULATION_OF_CENTRIOLE_REPLICATION

Organism: Homo sapiens
Source: MSigDB 2026.2.Hs, GO biological process

regulation of centriole replication

Members (25):
- CCDC15 (coiled-coil domain containing 15)
- POC1B (POC1 centriolar protein B)
- CEP76 (centrosomal protein 76)
- CDK5RAP2 (CDK5 regulatory subunit associated protein 2)
- KAT2B (lysine acetyltransferase 2B)
- CPAP (centrosome assembly and centriole elongation protein)
- TRIM37 (tripartite motif containing 37)
- RBM14 (RNA binding motif protein 14)
- PLK2 (polo like kinase 2)
- STIL (STIL centriolar assembly protein)
- SASS6 (SAS-6 centriolar assembly protein)
- ALMS1 (ALMS1 centrosome and basal body associated protein)
- CEP295NL (CEP295 N-terminal like)
- KAT2A (lysine acetyltransferase 2A)
- C10orf90 (chromosome 10 open reading frame 90)
- NUP62 (nucleoporin 62)
- CEP295 (centrosomal protein 295)
- SAXO6 (stabilizer of axonemal microtubules 6)
- SPICE1 (spindle and centriole associated protein 1)
- NPM1 (nucleophosmin 1)
- PPP1R35 (protein phosphatase 1 regulatory subunit 35)
- PLK4 (polo like kinase 4)
- BRCA1 (BRCA1 DNA repair associated)
- VPS4B (vacuolar protein sorting 4 homolog B)
- CEP120 (centrosomal protein 120)

Exact source: GO:0046599
